# DNA ligase (ATP) activity (GO:0003910)

Organism: Mus musculus
Source: miEAA, GO Annotations indirect mature

microRNAs (5):
- mmu-miR-30e-5p
- mmu-miR-124-3p
- mmu-miR-328-3p
- mmu-miR-686
- mmu-miR-129-5p
